# phospholipid metabolic process

Organism: Sus scrofa
Source: Gene Ontology annotations
Aspect: biological process
Evidence codes: IBA biological aspect of ancestor; IEA electronic annotation; ISS sequence or structural similarity

The chemical reactions and pathways involving phospholipids, any lipid containing phosphoric acid as a mono- or diester.

Genes annotated directly (4):
- CLN8 (CLN8 transmembrane ER and ERGIC protein): involved in, IBA; IEA
- GDE1 (glycerophosphodiester phosphodiesterase 1): involved in, IBA
- PLB1 (phospholipase B1): involved in, IBA
- PNLIPRP2 (pancreatic lipase related protein 2): involved in, ISS

Genes annotated directly: involved in, IEA (24):
OC90 PLA2G10 ANGPTL3 A0A5G2R3N8 PLA2G2C ACP6 LPCAT1 ALOX15B LCAT PLA2G2E PLA2G5 PLA2G2F PLA2G12B PLA2G12A P04416 PLA2G3 TAFAZZIN PLA2G1B LPCAT2 GDPD3 PLA2G2D PLA2G2A PROCA1 CYP2W1

Genes annotated directly: involved in, IEA; IBA (10):
PLPP4, PLPPR1, PLPP2, PLPPR5, PLPPR4, PLPP5, PLPP1, PLPPR3, PLPP3, PLPPR2

Further genes annotated to more specific terms (234):
A0A287BAI0 A0A5G2QKY7 A0A8W4F6H6 ABCA3 ABCA8 ABHD12 ABHD12B ABHD16A ABHD16B ABHD3 ABHD4 ABHD5 ABHD6 ABHD8 AGPAT1 AGPAT2 ALOX15 APOA4 ARV1 ASAH1 ATG14 ATM BECN1 BPNT1 BPNT2
CDIPT CDS1 CDS2 CEPT1 CERS5 CERT1 CHKA CHKB CHPT1 CLN3 CRLS1 DEGS1 DGKA DGKB DGKD DGKG DGKH DGKI DGKK DGKQ DGKZ DHDDS DOLK DPM1 DPM2
DPM3 EFR3B ENPP2 ENPP7 ETNK1 F1SU50 FAR1 FDFT1 FIG4 FITM1 FLVCR1 GDF1 GDPD1 GGPS1 GNPAT GPAM GPAT3 GPAT4 GPCPD1 HADHA HDHD5 HMGCR HMGCS1 HYCC1 HYCC2
I3LAC4 IMPA1 IMPA2 INPP1 INPP4A INPP4B INPP5A INPP5B INPP5D INPP5E INPP5F INPP5J INPP5K INPPL1 IP6K1 IP6K2 IP6K3 ISYNA1 ITPKA ITPKC KDSR LIPH LIPI LOC100524431 LOC100525350
LOC100625049 LOC100739485 LOC106510645 LOC110256448 LPCAT3 LPCAT4 LPGAT1 MBOAT1 MBOAT2 MBOAT7 MPPE1 MTM1 MTMR1 MTMR2 MTMR3 MTMR4 MTMR7 MTMR8 MTMR9 MVD MVK NR1H3 NUS1 OCRL OSBP
PCYT1A PCYT1B PCYT2 PEMT PGAP2 PGAP3 PGAP4 PGP PGS1 PI4K2A PI4K2B PI4KA PI4KB PIGA PIGC PIGF PIGG PIGH PIGK PIGL PIGN PIGO PIGP PIGQ PIGS
PIGU PIGV PIGW PIGX PIGZ PIK3C2A PIK3C2B PIK3C2G PIK3C3 PIK3CA PIK3CB PIK3CD PIK3CG PIK3R4 PIKFYVE PIP4K2A PIP4K2B PIP4K2C PIP4P1 PIP4P2 PIP5K1A PIP5K1B PIP5K1C PIP5KL1 PISD
PITPNC1 PITPNM1 PITPNM2 PLA2G15 PLA2G4A PLA2G4B PLA2G4D PLA2G4E PLA2G4F PLA2G6 PLAAT1 PLAAT3 PLAAT5 PLCB2 PLCB3 PLCD1 PLCE1 PLCG1 PLCG2 PLCH1 PLCH2 PLCL1 PLCL2 PLD1 PLD2
PLD6 PLPP6 PMVK PNPLA3 PNPLA6 PNPLA7 PNPLA8 PON1 PRDX6 PTDSS1 PTDSS2 PTPMT1 SELENOI SERAC1 SGMS1 SGMS2 SMG1 SMPD1 SMPD2 SMPD3 SMPD5 SMPDL3A SMPDL3B SPHK2 SPTLC1
SPTLC2 SPTSSA SYNJ1 SYNJ2 TAMM41 TTC7A TTC7B UVRAG VAC14

Identifier: GO:0006644
Synonyms: phospholipid metabolism
Parent terms: is a lipid metabolic process; is a organophosphate metabolic process
Child terms with annotated genes: glycerophospholipid metabolic process (208); sphinganine-1-phosphate metabolic process (1); sphingomyelin metabolic process (20); phospholipid biosynthetic process (154); phospholipid catabolic process (37); geranyl diphosphate metabolic process (1); geranylgeranyl diphosphate metabolic process (7); farnesyl diphosphate metabolic process (2); isopentenyl diphosphate metabolic process (6); dimethylallyl diphosphate metabolic process (1)
